# Decreased effector memory CD8+ T cell proportion

Organism: Homo sapiens
Source: Human Phenotype Ontology gene annotations

A reduced proportion of CD8-positive effector memory T cells compared to the total number of T cells in the blood. These cells have the phenotype CCR7-negative, CD127-positive, CD45RA-negative, CD45RO-positive, and CD25-negative.

Genes with this phenotype in their diseases (1):
- IL27RA (interleukin 27 receptor subunit alpha): Immunodeficiency 134 (Epstein-Barr virus-specific) (OMIM:621405, 3/3)

Identifier: HP:0410390
Synonyms: Decreased proportion of effector memory CD8-positive T cells
Parent terms: is a Abnormal effector memory CD8+ T cell proportion; is a Decreased memory CD8+ T cell proportion
